GO term: contractile ring contraction
Species: Mus musculus
Database: Gene Ontology annotations
Description: The process of an actomyosin ring getting smaller in diameter.
Identifier: GO:0036213
Synonyms: contractile ring constriction
Parent terms: is a cytokinetic process; part of cytoskeleton-dependent cytokinesis
Aspect: biological process
Evidence codes: IEA electronic annotation; ISO sequence orthology; ISS sequence or structural similarity

Genes annotated directly (1):
- Luzp1 (leucine zipper protein 1): involved in, ISS; IEA; ISO
